endothelin receptor signaling pathway
Bos taurus, Gene Ontology annotations

A G protein-coupled receptor signaling pathway initiated by endothelin binding to its receptor on the surface of a target cell, and ending with the regulation of a downstream cellular process, e.g. transcription.

Identifier: GO:0086100
Parent terms: is a G protein-coupled receptor signaling pathway
Child terms with annotated genes: phospholipase C-activating endothelin receptor signaling pathway (1)
Aspect: biological process
Evidence codes: IBA biological aspect of ancestor; IEA electronic annotation; ISS sequence or structural similarity

Genes annotated directly (4):
- EDN1 (endothelin 1): involved in, ISS; IEA
- EDNRB (endothelin receptor type B): involved in, ISS; IBA; IEA
- BCAR3 (BCAR3 adaptor protein, NSP family member): involved in, IEA; ISS; IBA
- EDNRA (endothelin receptor type A): involved in, IBA; IEA

Genes annotated directly: involved in, IEA (5):
- PTK2B (protein tyrosine kinase 2 beta)
- BCAR1 (BCAR1 scaffold protein, Cas family member)
- GNA11 (G protein subunit alpha 11)
- EDN2 (endothelin 2)
- SIX1 (SIX homeobox 1)

Further genes annotated to more specific terms (1):
PLCB4
